# B cell differentiation

Organism: Gallus gallus
Source: Gene Ontology annotations
Aspect: biological process
Evidence codes: IBA biological aspect of ancestor; IEA electronic annotation; ISS sequence or structural similarity; TAS traceable author statement

The process in which a precursor cell type acquires the specialized features of a B cell. A B cell is a lymphocyte of B lineage with the phenotype CD19-positive and capable of B cell mediated immunity.

Genes annotated directly (11):
- BCL6 (BCL6 transcription repressor): involved in, ISS PMID:14647274
- CD79B (CD79b molecule): involved in, IBA
- FLT3 (fms related tyrosine kinase 3): involved in, IBA
- HDAC4 (histone deacetylase 4): involved in, TAS PMID:12711221
- KIT (KIT proto-oncogene, receptor tyrosine kinase): involved in, IBA
- RABL3 (RAB, member of RAS oncogene family like 3): involved in, IEA; ISS
- RAG1 (recombination activating 1): involved in, IEA; ISS
- RAG2 (recombination activating gene 2): involved in, ISS
- SH2D6 (SH2 domain containing 6): involved in, TAS PMID:18245482
- TOP2B (topoisomerase (DNA) II beta): involved in, IEA; ISS
- TPD52 (tumor protein D52): involved in, IBA; IEA

Genes annotated directly: involved in, IEA (8):
- ADAM17 (ADAM metallopeptidase domain 17)
- ADGRG3 (adhesion G protein-coupled receptor G3)
- CDH17 (cadherin 17)
- IKZF3 (IKAROS family zinc finger 3)
- NHEJ1 (non-homologous end joining factor 1)
- SMC4 (structural maintenance of chromosomes 4)
- YY2 (YY2 transcription factor)
- ZNF131 (zinc finger protein 131)

Identifier: GO:0030183
Synonyms: B lymphocyte differentiation; B-cell differentiation; B-lymphocyte differentiation
Parent terms: is a lymphocyte differentiation; is a B cell activation
